# valyl-tRNA aminoacylation

Organism: Canis lupus familiaris
Source: Gene Ontology annotations
Aspect: biological process
Evidence codes: IBA biological aspect of ancestor; IEA electronic annotation

The process of coupling valine to valyl-tRNA, catalyzed by valyl-tRNA synthetase. The valyl-tRNA synthetase is a class-I synthetase. The activated amino acid is transferred to the 2'-OH group of a valine-accetping tRNA. The 2'-O-aminoacyl-tRNA will ultimately migrate to the 3' position via transesterification.

Genes annotated directly (2):
- VARS1 (valyl-tRNA synthetase 1): involved in, IEA; IBA
- VARS2 (valyl-tRNA synthetase 2, mitochondrial): involved in, IEA

Identifier: GO:0006438
Parent terms: is a tRNA aminoacylation for protein translation
